Gene list: ZAP70
Organism: Homo sapiens
Source: Harmonizome dataset KEA Substrates of Kinases
Set type: kinase
Association: substrate-kinase associations from low-throughput or high-throughput phosphoproteomics data
Measurement: association by data aggregation
zeta-chain (TCR) associated protein kinase 70kDa. This gene encodes an enzyme belonging to the protein tyrosine kinase family, and it plays a role in T-cell development and lymphocyte activation. This enzyme, which is phosphorylated on tyrosine residues upon T-cell antigen receptor (TCR) stimulation, functions in the initial step of TCR-mediated signal transduction in combination with the Src family kinases, Lck and Fyn. This enzyme is also essential for thymocyte development. Mutations in this gene cause selective T-cell defect, a severe combined immunodeficiency disease characterized by a selective absence of CD8-positive T-cells. Two transcript variants that encode different isoforms have been found for this gene. [provided by RefSeq, Jul 2008] (NCBI Entrez Gene Database, 7535)
Link: http://www.ncbi.nlm.nih.gov/gene/7535

Genes (13):
DBNL, DUSP3, FYN, GAB2, LAT, LCP2, MAPK14, MUC1, PTPN22, SH2B3, SHC1, TUBA1A, ZAP70
